Organism: Homo sapiens
Source: Probes & Drugs

Targets (11):
- BLK (BLK proto-oncogene, Src family tyrosine kinase): biochemical pActivity 5.36
- CHEK1 (checkpoint kinase 1): inhibitor; biochemical pActivity 9.05; cellular pActivity 9.24; drug target
- CHEK2 (checkpoint kinase 2): inhibitor; biochemical pActivity 8.1; cellular pActivity 7.63
- FLT3 (fms related receptor tyrosine kinase 3): cellular pActivity 6.41
- KCNH2 (potassium voltage-gated channel subfamily H member 2): biochemical pActivity 5.48; cellular pActivity 4.7
- NUAK1 (NUAK family kinase 1): biochemical pActivity 7.19
- PRKAA1 (protein kinase AMP-activated catalytic subunit alpha 1): biochemical pActivity 6.99
- PRKAB1 (protein kinase AMP-activated non-catalytic subunit beta 1): biochemical pActivity 6.99
- PRKAG1 (protein kinase AMP-activated non-catalytic subunit gamma 1): biochemical pActivity 6.99
- RPS6KA1 (ribosomal protein S6 kinase A1): inhibitor; biochemical pActivity 8.05
- RPS6KB1 (ribosomal protein S6 kinase B1): biochemical pActivity 6.42

Compound: PREXASERTIB
